Organism: Bos taurus
Source: Gene Ontology annotations
Aspect: biological process
Evidence codes: IBA biological aspect of ancestor; IEA electronic annotation

Genes annotated directly (1):
- PODXL (podocalyxin like): involved in, IBA

Genes annotated directly: involved in, IEA (6):
B4GALNT2 CDH1 GTPBP4 JAG1 NF2 WNT1

Further genes annotated to more specific terms (91):
- PPM1F (protein phosphatase, Mg2+/Mn2+ dependent 1F)
- SOCS5 (suppressor of cytokine signaling 5)
- PAG1 (phosphoprotein membrane anchor with glycosphingolipid microdomains 1)
- TIGIT (T cell immunoreceptor with Ig and ITIM domains)
- ALOX12 (arachidonate 12-lipoxygenase, 12S type)
- GPNMB (glycoprotein nmb)
- LOC507201 (phospholipase A2, group IIA (platelets, synovial fluid))
- SERPINE2 (serpin family E member 2)
- VSIR (V-set immunoregulatory receptor)
- GLI3 (GLI family zinc finger 3)
- PTPN22 (protein tyrosine phosphatase non-receptor type 22)
- PRKG1 (protein kinase cGMP-dependent 1)
- GLMN (glomulin, FKBP associated protein)
- LOC615045 (phospholipase A2, membrane associated)
- LOXL3 (lysyl oxidase like 3)
- ASS1 (argininosuccinate synthase 1)
- CD9 (CD9 molecule)
- BMP6 (bone morphogenetic protein 6)
- NOTCH1 (notch receptor 1)
- FGL1 (fibrinogen like 1)
- ZC3H8 (zinc finger CCCH-type containing 8)
- FOXP3 (forkhead box P3)
- CD274 (CD274 molecule)
- MAD2L2 (mitotic arrest deficient 2 like 2)
- IL10 (interleukin 10)
- AKNA (AT-hook transcription factor)
- KLF4 (KLF transcription factor 4)
- IHH (Indian hedgehog signaling molecule)
- TBX21 (T-box transcription factor 21)
- SMAD7 (SMAD family member 7)
- DLG5 (discs large MAGUK scaffold protein 5)
- TMX1 (thioredoxin related transmembrane protein 1)
- JAK3 (Janus kinase 3)
- CSK (C-terminal Src kinase)
- BMP4 (bone morphogenetic protein 4)
- IL4I1 (interleukin 4 induced 1)
- EPCAM (epithelial cell adhesion molecule)
- SCRIB (scribble planar cell polarity protein)
- UFL1 (UFM1 specific ligase 1)
- VTCN1 (V-set domain containing T cell activation inhibitor 1)
- ASCL2 (achaete-scute family bHLH transcription factor 2)
- TMEM131L (transmembrane 131 like)
- FYN (FYN proto-oncogene, Src family tyrosine kinase)
- PDCD1LG2 (programmed cell death 1 ligand 2)
- PRKCD (protein kinase C delta)
- WNK1 (WNK lysine deficient protein kinase 1)
- CTLA4 (cytotoxic T-lymphocyte associated protein 4)
- MIA3 (MIA SH3 domain ER export factor 3)
- SWAP70 (switching B cell complex subunit SWAP70)
- SH2B3 (SH2B adaptor protein 3)
- PDCD1 (programmed cell death 1)
- IRF1 (interferon regulatory factor 1)
- ZC3H12A (zinc finger CCCH-type containing 12A)
- LAG3 (lymphocyte activating 3)
- DAPL1 (death associated protein like 1)
- CBLB (Cbl proto-oncogene B)
- RC3H2 (ring finger and CCCH-type domains 2)
- CD69 (CD69 molecule)
- ILDR2 (immunoglobulin like domain containing receptor 2)
- MAPK7 (mitogen-activated protein kinase 7)
- ABCA12 (ATP binding cassette subfamily A member 12)
- VSIG4 (V-set and immunoglobulin domain containing 4)
- RIPOR2 (RHO family interacting cell polarization regulator 2)
- TWSG1 (twisted gastrulation BMP signaling modulator 1)
- RC3H1 (ring finger and CCCH-type domains 1)
- ARG1 (arginase 1)
- ADAMTS18 (ADAM metallopeptidase with thrombospondin type 1 motif 18)
- YTHDF2 (YTH N6-methyladenosine RNA binding protein F2)
- ANXA1 (annexin A1)
- APOA1 (apolipoprotein A1)
- LAX1 (lymphocyte transmembrane adaptor 1)
- PLA2G2D3 (calcium-dependent phospholipase A2 PLA2G2D3)
- LGALS9 (galectin 9)
- BCL6 (BCL6 transcription repressor)
- CEBPB (CCAAT enhancer binding protein beta)
- P00974
- PLA2G5 (phospholipase A2 group V)
- SDC4 (syndecan 4)
- ADIPOQ (adiponectin, C1Q and collagen domain containing)
- FOXJ1 (forkhead box J1)
- TIPE2 (TNF alpha induced protein 8 like 2)
- LAPTM5 (lysosomal protein transmembrane 5)
- PRKAR1A (protein kinase cAMP-dependent type I regulatory subunit alpha)
- NOS3 (nitric oxide synthase 3)
- ARG2 (arginase 2)
- SOCS1 (suppressor of cytokine signaling 1)
- TNFRSF21 (TNF receptor superfamily member 21)
- NOTCH4 (notch receptor 4)
- AKT1 (AKT serine/threonine kinase 1)
- A0AAF6ZA83
- TGFB1 (transforming growth factor beta 1)

GO term: negative regulation of cell-cell adhesion
Any process that stops, prevents or reduces the rate or extent of cell adhesion to another cell.
Identifier: GO:0022408
Synonyms: down regulation of cell-cell adhesion; down-regulation of cell-cell adhesion; downregulation of cell-cell adhesion
Parent terms: is a negative regulation of cell adhesion; is a regulation of cell-cell adhesion
Regulates: negatively regulates cell-cell adhesion
Child terms with annotated genes: negative regulation of cell-cell adhesion mediated by integrin (2); negative regulation of homotypic cell-cell adhesion (10); negative regulation of heterotypic cell-cell adhesion (6); delamination (3); negative regulation of leukocyte cell-cell adhesion (66); negative regulation of cell-cell adhesion mediated by cadherin (7)
